essential tremor 1
Rattus norvegicus, Alliance of Genome Resources disease annotations

An essential tremor that has material basis in heterozygous mutation in the DRD3 gene on chromosome 3q13.31.

Identifier: DOID:0111428
Synonyms: ETM1; familial essential tremor 1; FET1; Hereditary Essential Tremor, 1
Parent terms: is a autosomal dominant disease; is a essential tremor
Evidence codes: IEA electronic annotation

Associated genes (1):
- Drd3 (dopamine receptor D3): implicated via orthology, IEA based on DRD3 (Hsa)
